Organism: Rattus norvegicus
Source: Gene Ontology annotations
Aspect: molecular function
Evidence codes: ISO sequence orthology; ISS sequence or structural similarity

Genes annotated directly (1):
- Slc31a1 (solute carrier family 31 member 1): enables, ISS; ISO

GO term: silver ion transmembrane transporter activity
Enables the transfer of silver (Ag+) ions from one side of a membrane to the other.
Identifier: GO:0015080
Synonyms: silver transporter activity
Parent terms: is a transition metal ion transmembrane transporter activity
